Organism: Caenorhabditis elegans
Source: Alliance of Genome Resources disease annotations
Evidence codes: IEA electronic annotation

Associated genes (3):
- acdh-10 (putative medium-chain specific acyl-CoA dehydrogenase 10, mitochondrial): implicated via orthology, IEA based on ACADM (Hsa), Acadm (Mmu), Mcad (Dme)
- acdh-7 (Medium-chain specific acyl-CoA dehydrogenase, mitochondrial): implicated via orthology, IEA based on ACADM (Hsa), Acadm (Mmu), Mcad (Dme)
- acdh-8 (medium-chain acyl-CoA dehydrogenase): implicated via orthology, IEA based on ACADM (Hsa), Acadm (Mmu), Mcad (Dme)

Disease: medium chain acyl-CoA dehydrogenase deficiency
A lipid metabolism disorder that is characterized by a deficiency of the enzyme medium chain acyl-CoA dehydrogenase that results in the inability to convert medium chain fatty acids to energy, particularly during fasting.
Identifier: DOID:0080153
Synonyms: ACADMD; ACADM deficiency; Carnitine Deficiency Secondary To Medium-Chain Acyl-Coa Dehydrogenase Deficiency; deficiency of medium-chain acyl-coa dehydrogenase; MCAD; MCAD deficiency
Parent terms: is a lipid metabolism disorder
